GO term: synaptic vesicle budding from presynaptic endocytic zone membrane
Species: Mus musculus
Database: Gene Ontology annotations
Description: Evagination of the presynaptic membrane, resulting in the formation of a new synaptic vesicle.
Identifier: GO:0016185
Synonyms: synaptic vesicle budding from pre-synaptic membrane; synaptic vesicle budding involved in synaptic vesicle endocytosis
Parent terms: is a synaptic vesicle budding; part of synaptic vesicle endocytosis
Child terms with annotated genes: synaptic vesicle coating (5)
Aspect: biological process
Evidence codes: IBA biological aspect of ancestor

Genes annotated directly (3):
- Dnm1 (dynamin 1): involved in, IBA
- Dnm2 (dynamin 2): involved in, IBA
- Dnm3 (dynamin 3): involved in, IBA

Further genes annotated to more specific terms (5):
Ap3s1, Ap3s2, Ap3d1, Ap3b2, Ap3m2
